Organism: Homo sapiens
Source: LncTarD

Positively regulated targets (1):
- RASL12 (RAS like family 12): Lung adenocarcinoma, ceRNA(miR-6791-5p), angiogenesis(+);cell proliferation(+); PMID 34819106

Regulator (lncRNA or gene): ENST00000609697
